# ERBB4

Organism: Homo sapiens
Source: Harmonizome dataset Pathway Commons Protein-Protein Interactions
Set type: interacting protein
Association: protein-protein associations from low-throughput or high-throughput protein-protein interaction data
Measurement: association by data aggregation

erb-b2 receptor tyrosine kinase 4. This gene is a member of the Tyr protein kinase family and the epidermal growth factor receptor subfamily. It encodes a single-pass type I membrane protein with multiple cysteine rich domains, a transmembrane domain, a tyrosine kinase domain, a phosphotidylinositol-3 kinase binding site and a PDZ domain binding motif. The protein binds to and is activated by neuregulins and other factors and induces a variety of cellular responses including mitogenesis and differentiation. Multiple proteolytic events allow for the release of a cytoplasmic fragment and an extracellular fragment. Mutations in this gene have been associated with cancer. Alternatively spliced variants which encode different protein isoforms have been described; however, not all variants have been fully characterized. [provided by RefSeq, Jul 2008] (NCBI Entrez Gene Database, 2066)

Genes (313):
ABI1, ABI2, ABL1, ABL2, ACTA1, ACTA2, ACTB, ACTBL2, ACTC1, ACTG1, ACTG2, ACTR2, ADAM17, AKT1, AKT2, AKT3, ANKS1A, ANKS1B, APH1A, APH1B, ARCN1, AREG, ATM, ATR, BAIAP2,
BCR, BRK1, BTC, BTK, BYSL, CBL, CBLB, CBLC, CCN2, CD247, CD28, CD3G, CD44, CD80, CD86, CDH1, CDH10, CDH11, CDH12, CDH13, CDH15, CDH16, CDH17, CDH18, CDH19,
CDH2, CDH20, CDH22, CDH23, CDH24, CDH3, CDH4, CDH5, CDH6, CDH7, CDH8, CDH9, CDHR1, CDHR2, CELSR1, CELSR2, CELSR3, CEP43, CNTRL, COPA, COPB1, COPB2, COPE, COPG1, COPG2,
COPZ1, CPSF6, CRK, CRKL, CSNK1A1L, CTNNB1, CUX1, CYFIP2, DCHS1, DHX15, DHX16, DHX33, DHX38, DHX40, DHX8, DLG1, DLG2, DLG3, DLG4, DNHD1, EGF, EGFR, ERBB2, ERBB3, EREG,
FAT1, FAT2, FAT3, FCGR1A, FCGR2A, FCGR3A, FGF1, FGF10, FGF16, FGF17, FGF18, FGF19, FGF2, FGF20, FGF22, FGF23, FGF3, FGF4, FGF5, FGF6, FGF7, FGF8, FGF9, FGFR1, FGFR1OP2,
FGFR2, FGFR3, FGFR4, FUOM, FYN, GAB1, GAB2, GBA1, GRAP2, GRB2, GRIN1, GRIN2A, GRIN2B, HBEGF, HDAC6, HRAS, HSP90AA1, HSP90AB1, IGHG1, IGHG2, IGHG3, IGHG4, IGKC, IGKV1-5, IGKV4-1,
IGLC1, IGLC2, IGLC3, IGLC6, ITCH, ITK, KL, KLB, KRAS, LAT, LAT2, LCK, LCP2, LRIG1, LRRFIP1, MAPK1, MAPK3, MAPK8, MDM2, MRAS, MTOR, MUC1, MYO18A, NCK1, NCK2,
NCKAP1, NCOR1, NCSTN, NEDD4, NRAS, NRG1, NRG2, NRG3, NRG4, NUDCD1, PCDH1, PCDH10, PCDH11X, PCDH11Y, PCDH12, PCDH15, PCDH18, PCDH19, PCDH20, PCDH7, PCDH8, PCDH9, PCDHA1, PCDHA10, PCDHA11,
PCDHA12, PCDHA13, PCDHA2, PCDHA3, PCDHA4, PCDHA5, PCDHA6, PCDHA7, PCDHA8, PCDHA9, PCDHAC1, PCDHAC2, PCDHB1, PCDHB10, PCDHB11, PCDHB12, PCDHB13, PCDHB14, PCDHB15, PCDHB16, PCDHB2, PCDHB3, PCDHB4, PCDHB5, PCDHB6,
PCDHB7, PCDHB8, PCDHGA1, PCDHGA10, PCDHGA11, PCDHGA12, PCDHGA2, PCDHGA3, PCDHGA5, PCDHGA6, PCDHGA7, PCDHGA8, PCDHGB1, PCDHGB2, PCDHGB4, PCDHGB6, PCDHGB7, PCDHGC3, PCDHGC4, PCDHGC5, PDPK1, PIAS3, PIAS4, PIK3CA, PIK3CB,
PIK3R1, PIK3R2, PLCG1, PLCG2, PRKCA, PRKCB, PRKCD, PRKCE, PRKCG, PRKCH, PRKCI, PRKCQ, PRKCZ, PRKD1, PRKD2, PRKD3, PRKDC, PSEN1, PSEN2, PSENEN, PTPN11, RAC1, RASA1, RHOA, RNF41,
RPS27A, RRAS, RRAS2, SHC1, SLC34A2, SNTB2, SOS1, SPRY1, SPRY2, SPRY3, SPRY4, SRC, STAT5A, STAT5B, SYK, TAB2, TEC, TGFA, TP53, TRIM24, TRIM28, TRO, TROAP, TXK, UBC,
USP8, VAV1, VAV2, VAV3, VWA8, WASF1, WASF2, WASF3, WWOX, WWP1, YAP1, YES1, ZMYM2

Link: http://www.ncbi.nlm.nih.gov/gene/2066
